Kinase: NEK6 (NIMA related kinase 6)
Species: Homo sapiens
Database: KEA3, STRING library
Content: functional partners from STRING

Associated proteins (596):
A1BG-AS1, AAAS, AASDH, ACOT13, AFAP1L2, AKAP14, AKT1, AKT2, AKT3, ALDH5A1, ALS2, ANAPC1, ANAPC4, ANKRA2, ANKRD13A, ANKRD17, ANKRD45, ANKS1A, ANKS1B, ANKS3, ANKS6, ANKZF1, ANTXR1, ANXA6, APC,
ARHGAP21, ARHGAP33, ARL11, ATF4, ATF7IP, ATG14, ATG9A, ATM, ATP5PF, ATP6V0D2, ATR, AURKA, AURKB, AURKC, B3GALT2, BAG3, BAG4, BAG5, BHLHE41, BICC1, BICD2, BLK, BRDT, BRINP3, BRWD1,
BTBD10, BTG3, BUB1, BUB1B, CALCOCO2, CAMK1, CAMK1D, CAMK1G, CAMK2A, CAMK2D, CAMK2G, CAMK4, CAPN13, CAPNS1, CAPNS2, CASP7, CC2D1A, CCDC40, CCNA2, CCNB1, CCNB2, CCND1, CCND2, CCNE1, CCNE2,
CCNF, CCNG1, CCNG2, CCNH, CCP110, CD151, CD81, CDC14A, CDC14B, CDC16, CDC20, CDC23, CDC25A, CDC25B, CDC25C, CDC27, CDC42, CDC6, CDC7, CDCA7, CDK1, CDK13, CDK14, CDK15, CDK16,
CDK17, CDK18, CDK2, CDK20, CDK3, CDK4, CDK5RAP2, CDK6, CDK7, CDK9, CDKL1, CDKL2, CDKL4, CDKN1A, CDKN2C, CDKN3, CELA2B, CENPE, CEP128, CEP135, CEP152, CEP164, CEP170, CEP250, CEP55,
CEP97, CFAP157, CHEK1, CHEK2, CHKA, CHMP2B, CIRSR, CIT, CKAP5, CLASP1, CLDN11, CLEC5A, CNTLN, COX17, CPNE2, CPNE3, CPVL, CRADD, CRB1, CRB2, CROCC, CSK, CSN2, CYTH2, DAB2,
DAPK2, DAPK3, DARS1, DCAF7, DCSTAMP, DDAH1, DDO, DENND1A, DENND1B, DERA, DMPK, DNAJC1, DNAJC2, DPYSL3, DUSP1, DUSP23, DVL1, DVL2, DVL3, DYRK1A, DYRK2, DZIP3, EEA1, EEPD1, EGF,
EMG1, EML2, EML3, EML4, ERCC6L2, ESCO2, ESPL1, FAM163A, FAM86C1P, FER, FES, FGFR1, FGFR2, FGFR3, FGFR4, FGFRL1, FRK, FRRS1L, FYN, FZR1, GABARAPL2, GABRA4, GAPDH, GCA, GK5,
GSK3B, GSTA2, GTF2A1, H3-7, HASPIN, HAUS3, HCK, HDAC10, HDAC7, HDAC9, HECTD4, HERC1, HERC2, HFM1, HHEX, HIF1AN, HM13, HOXB5, HOXB6, HOXB7, HOXD3, HSPA12A, HSPA12B, HSPA13, HSPA14,
HSPA1A, HSPA1B, HSPA1L, HSPA2, HSPA4, HSPA4L, HSPA5, HSPA6, HSPA8, HSPA9, HSPB9, HSPH1, HYOU1, IBTK, IDH3G, IKBKE, IL17RD, INCENP, INHBA, INSIG1, INTS13, INVS, IPO4, IRAK1BP1, IRAK3,
IRAK4, JARID2, KCNN1, KCNN2, KCNN3, KCTD10, KCTD12, KCTD20, KCTD5, KCTD9, KDM4C, KDM5C, KIF11, KIF14, KIF15, KIF20A, KIF23, KIF24, KIF26A, KIF6, KIFC1, KMT5A, LAMP3, LCK, LHX2,
LHX9, LRRC45, LY86, LYN, LYPLA2, MAD2L1, MAP2K1, MAP2K2, MAP2K3, MAP2K5, MAP2K6, MAP2K7, MAP3K8, MAPK1, MAPK10, MAPK11, MAPK12, MAPK13, MAPK14, MAPK15, MAPK3, MAPK8, MAPK9, MAPKAPK2, MAPKAPK3,
MAPKAPK5, MARCHF10, MARCHF7, MBP, MCM2, MCM7, MDFIC, MELK, MEMO1, MKNK2, MNAT1, MOCS2, MOK, MOS, MPP1, MYBL1, MYC, MYCN, MYLK4, MYO16, NAIF1, NDC1, NDC80, NEDD1, NEK1,
NEK10, NEK11, NEK2, NEK3, NEK4, NEK5, NEK7, NEK8, NEK9, NIM1K, NLRP14, NLRP3, NME5, NMRK1, NRBP2, NRROS, NUAK1, NUAK2, NUFIP2, NUMA1, NUP107, NUP133, NUP153, NUP155, NUP160,
NUP188, NUP205, NUP210, NUP214, NUP35, NUP37, NUP42, NUP43, NUP50, NUP54, NUP62, NUP85, NUP88, NUP93, NUP98, OXSR1, PAK1, PAK2, PAK3, PAK4, PASK, PCMT1, PCNT, PDCD6, PDIK1L,
PDK2, PDPK1, PDS5A, PDS5B, PEF1, PHF1, PHKG1, PHKG2, PIK3CA, PIM1, PIM2, PIM3, PIN1, PITPNB, PKDREJ, PKMYT1, PKN2, PKP3, PLA2G7, PLEKHA8, PLK1, PLK4, PLK5, PMF1, PMF1-BGLAP,
PNCK, PNMA8B, POGZ, POM121, POM121C, POU1F1, PPOX, PPP1R13B, PPP2R5A, PRAM1, PRC1, PRDX3, PRKAA1, PRKAA2, PRKACA, PRKACB, PRKACG, PRKAG1, PRKX, PRMT6, PSKH1, PSKH2, PSMB10, PSMB7, PTBP2,
PTK6, PTN, PTPDC1, PTPRD, PTTG1, PTTG2, RAC2, RAC3, RACK1, RAE1, RAI1, RALGPS1, RALGPS2, RANBP2, RANBP3, RAPGEF1, RASGEF1B, RASGRF1, RASGRF2, RASGRP1, RASGRP2, RASGRP3, RASGRP4, RBBP6, RCBTB1,
RCBTB2, RCC1, RCC1L, RCC2, RCCD1, RELB, RET, RFTN1, RGS1, RGS13, RGS2, RGS21, RHEBL1, RIOK2, RIPK3, RNF20, RNF40, RPF1, RPGR, RPL6, RPS6, RPS6KA2, RPS6KB1, RPS6KB2, RPS6KC1,
RPS7, RTN4RL2, SAMSN1, SASH3, SASS6, SBK1, SBK2, SCAF1, SCAF4, SERGEF, SERTAD2, SETD1A, SETD3, SETD4, SETD6, SETDB2, SGK1, SGK2, SGK3, SLC2A10, SLC2A12, SLC2A13, SLC2A6, SLC2A8, SLC9C2,
SMAD4, SMC1A, SMC1B, SMC2, SMC3, SMC4, SMC5, SMC6, SMURF2, SOS1, SOS2, SPAG5, SPMIP7, SRC, SRI, SRPK1, SRPK2, SRPK3, SSRP1, STAT3, STK11, STK17A, STK17B, STK25, STK26,
STK3, STK32A, STK32B, STK32C, STK33, STK38, STK38L, STK39, STK4, STKLD1, STRN, STRN3, STRN4, SUPT16H, SYT17, TACC3, TBC1D31, TBCE, TDP2, TEN1-CDK3, TMED10, TMEM63A, TMEM63B, TMTC4, TNK2,
TOP1, TOP2A, TOP2B, TOP3B, TP53, TP53BP2, TP73, TPR, TPX2, TRIB3, TRIM16, TRIM38, TRIP12, TRIP4, TSPAN11, TSSK1B, TSSK2, TSSK3, TSSK4, TSSK6, TTK, UBE2B, UGGT1, UGGT2, USO1,
USP21, VAV2, VIM, WDR31, WDR64, WEE1, YAP1, YPEL1, YPEL2, YPEL3, YPEL4, YPEL5, ZBTB41, ZC3H14, ZCCHC17, ZNF281, ZNF383, ZNF398, ZNF648, ZNF791, ZZEF1
